positive regulation of vascular associated smooth muscle cell proliferation
Sus scrofa, Gene Ontology annotations

Any process that activates or increases the frequency, rate or extent of vascular smooth muscle cell proliferation.

Identifier: GO:1904707
Synonyms: positive regulation of vascular smooth muscle cell proliferation; positive regulation of VSMC proliferation; up regulation of vascular smooth muscle cell proliferation; up regulation of VSMC proliferation; up-regulation of vascular smooth muscle cell proliferation; up-regulation of VSMC proliferation
Parent terms: is a positive regulation of smooth muscle cell proliferation; is a regulation of vascular associated smooth muscle cell proliferation
Regulates: positively regulates vascular associated smooth muscle cell proliferation
Aspect: biological process
Evidence codes: IEA electronic annotation

Genes annotated directly: involved in, IEA (14):
ADAMTS1, DNMT1, ERN1, FGF9, FOXJ2, HTR1B, JUN, LDLRAP1, MFN2, MMP2, MMP9, PDGFB, RGCC, TNF
